Organism: Rattus norvegicus
Source: miEAA, GO Annotations indirect mature

microRNAs (23):
- rno-let-7d-5p
- rno-miR-130a-3p
- rno-miR-132-3p
- rno-miR-135a-5p
- rno-miR-139-5p
- rno-miR-143-3p
- rno-miR-145-5p
- rno-miR-146a-5p
- rno-miR-146b-5p
- rno-miR-181a-5p
- rno-miR-181d-3p
- rno-miR-200a-3p
- rno-miR-203a-3p
- rno-miR-290
- rno-miR-30a-5p
- rno-miR-30b-5p
- rno-miR-30c-5p
- rno-miR-30e-5p
- rno-miR-34a-5p
- rno-miR-382-5p
- rno-miR-494-3p
- rno-miR-99a-5p
- rno-miR-9a-5p

microRNA set: cellular response to growth factor stimulus (GO:0071363)
